# gga-miR-1454

Organism: Gallus gallus
Source: miRDB v6.0
Method: targets predicted by MirTarget, scored from 50 to 100; a score above 80 is most likely real

Predicted targets, score 80 to 90 (104):
TM9SF2, AGPS, PLPP4, PEX14, UBR2, GPATCH1, SNX16, LOC107051846, SYT9, RCOR1, EPCIP, RDH10, WEE1, AKAP1, JMY, NUMB, FAM83C, KLHL11, UBXN2A, NXPH1, BTD, FBLN5, WBP4, RGS13, PCDH20,
ZC3H6, TET2, CD226, PRDM1, PPARGC1A, ISOC1, INSIG2, MEIS1, BBX, POU1F1, TAB3, SSBP2, FAM168B, CSMD1, ANKRD50, PABIR2, SLC26A1, GATB, DOK6, ATRN, FAM210A, EFCC1, SLC16A6, RASGRF2, KLHL34,
TLE4, TBC1D31, SLIT3, MTSS1, ZMYND11, ZDHHC21, TGM3, MAPRE2, GLCE, F13B, KDM6A, PANK3, EPHA3, SLAIN2, CHD9, TCF7L2, CEP192, C2CD5, NR2C2, SEPTIN7, CHD1, SVOPL, SNX32, CACNA1D, PXDN,
ZAP1, PRKCZ, TUBGCP3, PUM1, ANKRD10, APAF1, SKP1, PLCB4, HNRNPH1, CUL2, MALSU1, RANGAP1, PLEKHA8, PAN3, ARL8A, CGGBP1, WDFY3, PHF14, TMEM271, BTBD6, EPB41L4B, FBXO32, ACTN2, RD3L, CADM2,
CREBRF, FAM102B, RER1, CBX3

Predicted targets, score 90 to 100 (61):
ADAL ADGRL3 APOH ARIH1 ARNTL2 ATP13A3 BICD2 BTBD10 C9orf40 CBLN2 CDC42BPA CDH8 CHD2 CPSF6 CREBBP CRNKL1 EPAS1 FAM126B FAM83A FNDC3B FOXN2 FYN GNA13 HCFC2 HIVEP2
HOXA9 KDM4C KIAA1841 LGALSL LGR4 LIPML4 LRRC3B MAEA NDNF NKD1 NUDT21 PBX3 PDGFRA PPP1R12A PRPS2 PRUNE2 PTBP2 RAB21 RB1CC1 RIN2 SGK1 SIM1 SLC4A7 SMURF2 SSR3
SUMO2 TCF12 TRHDE TSPAN17 TTLL7 USP24 UTRN VIP XPO1 ZNF207 ZNF292

Transcript models since retired from RefSeq, score 80 or more (176):
XM_003640497, XM_003642990, XM_004938282, XM_004938345, XM_004940462, XM_004941226, XM_004943127, XM_004943327, XM_004943933, XM_004944560, XM_004949080, XM_004949695, XM_015273666, XM_015275131, XM_015275300, XM_015275786, XM_015276224, XM_015276370, XM_015276371, XM_015276449, XM_015276456, XM_015277237, XM_015278073, XM_015278277, XM_015278278,
XM_015278741, XM_015278744, XM_015278750, XM_015278755, XM_015278762, XM_015278767, XM_015279386, XM_015279387, XM_015279754, XM_015280086, XM_015280105, XM_015280152, XM_015280154, XM_015280157, XM_015280165, XM_015280166, XM_015280167, XM_015280168, XM_015280169, XM_015280175, XM_015280177, XM_015280178, XM_015280179, XM_015280180, XM_015280182,
XM_015280493, XM_015281336, XM_015281338, XM_015281790, XM_015282475, XM_015282793, XM_015282794, XM_015283153, XM_015283154, XM_015283156, XM_015283399, XM_015283508, XM_015283509, XM_015283510, XM_015283511, XM_015283512, XM_015283514, XM_015283515, XM_015283520, XM_015284051, XM_015284199, XM_015284200, XM_015284306, XM_015284307, XM_015284308,
XM_015284454, XM_015284495, XM_015284496, XM_015284497, XM_015284498, XM_015284499, XM_015284500, XM_015284501, XM_015284502, XM_015284505, XM_015284687, XM_015284688, XM_015284689, XM_015284690, XM_015284974, XM_015284975, XM_015286386, XM_015286387, XM_015286943, XM_015287771, XM_015289410, XM_015289465, XM_015289467, XM_015289468, XM_015289873,
XM_015290337, XM_015290368, XM_015290369, XM_015290737, XM_015290738, XM_015290845, XM_015290847, XM_015290848, XM_015290852, XM_015290853, XM_015290878, XM_015290881, XM_015291594, XM_015291624, XM_015291625, XM_015291638, XM_015291647, XM_015291650, XM_015291661, XM_015291664, XM_015291670, XM_015291675, XM_015291720, XM_015292209, XM_015292210,
XM_015292212, XM_015292214, XM_015292379, XM_015292386, XM_015292491, XM_015292975, XM_015292976, XM_015292977, XM_015292978, XM_015292979, XM_015292980, XM_015292981, XM_015292982, XM_015292983, XM_015292984, XM_015292985, XM_015292986, XM_015292988, XM_015292989, XM_015292990, XM_015292991, XM_015292992, XM_015292993, XM_015292994, XM_015292997,
XM_015292999, XM_015293000, XM_015293002, XM_015293005, XM_015293582, XM_015293586, XM_015293599, XM_015293722, XM_015295640, XM_015295641, XM_015295642, XM_015295643, XM_015295645, XM_015295646, XM_015295647, XM_015295735, XM_015296867, XM_015297371, XM_015297802, XM_015302242, XM_415120, XM_415453, XM_415687, XM_417330, XM_419507,
XM_422361
